Organism: Gallus gallus
Source: Gene Ontology annotations
Aspect: biological process
Evidence codes: IBA biological aspect of ancestor; IEA electronic annotation; ISS sequence or structural similarity

Genes annotated directly (9):
- DNA2: involved in, IEA; ISS
- MGME1: involved in, IBA; IEA
- POLG (DNA polymerase gamma, catalytic subunit): involved in, IEA; IBA
- POLG2 (DNA polymerase gamma 2, accessory subunit): involved in, IBA; IEA
- PRIMPOL (primase and DNA directed polymerase): involved in, IBA; IEA
- RNASEH1 (ribonuclease H1): involved in, IBA
- RRM1 (ribonucleotide reductase catalytic subunit M1): involved in, IEA
- RRM2B (ribonucleotide reductase regulatory TP53 inducible subunit M2B): involved in, IEA
- TWNK (twinkle mtDNA helicase): involved in, IBA; IEA; ISS

GO term: mitochondrial DNA replication
The process in which new strands of DNA are synthesized in the mitochondrion.
Identifier: GO:0006264
Synonyms: mtDNA replication; replication of mitochondrial DNA
Parent terms: is a DNA-templated DNA replication; is a mitochondrial DNA metabolic process
